Phenotype: Freezing of gait
Species: Homo sapiens
Database: Human Phenotype Ontology gene annotations
Description: Freezing of gait is defined as a brief, episodic absence or marked reduction of forward progression of the feet despite the intention to walk.
Identifier: HP:0031825
Synonyms: Freezing gait
Parent terms: is a Gait disturbance

Genes with this phenotype in their diseases (6):
- MAPT (microtubule associated protein tau): Progressive supranuclear palsy-pure akinesia with gait freezing syndrome (ORPHA:240094, obligate)
- NR4A2 (nuclear receptor subfamily 4 group A member 2): intellectual developmental disorder with language impairment and early-onset DOPA-responsive dystonia-parkinsonism (OMIM:619911, 1/2)
- PTRHD1 (peptidyl-tRNA hydrolase domain containing 1): neurodevelopmental disorder with early-onset parkinsonism and behavioral abnormalities (OMIM:620747, 1/1)
- RAB32 (RAB32, member RAS oncogene family): Parkinson disease 26, autosomal dominant, susceptibility to (OMIM:620923, 2/2)
- RAB3A (RAB3A, member RAS oncogene family): Spinocerebellar ataxia 52 (OMIM:621535, 1/1)
- VPS13C (vacuolar protein sorting 13 homolog C): autosomal recessive early-onset Parkinson disease 23 (OMIM:616840, 2/3)
